Organism: Candida albicans SC5314
Source: Candida Genome Database phenotype annotations

Genes whose perturbation gives this phenotype (1):
- GAT1 (Gat1p): null, homozygous diploid, classical genetics PMID:14617156; null, homozygous diploid, classical genetics PMID:17950010

Phenotype: utilization of nitrogen source: decreased (tyrosine)
Parent terms: is a utilization of nitrogen source: decreased
